# Vps55/Vps68 complex

Organism: Mus musculus
Source: Gene Ontology annotations
Aspect: cellular component
Evidence codes: IBA biological aspect of ancestor

A membrane-associated protein complex that is required for a late stage of endosomal transport. In budding yeast, this complex consists of Vps55p and Vps68p proteins.

Genes annotated directly: part of, IBA (4):
Leprot, Tmem50b, Tmem50a, Leprotl1

Identifier: GO:0034424
Parent terms: is a membrane protein complex; part of endosome membrane
